# response to nitric oxide

Organism: Macaca mulatta
Source: Gene Ontology annotations
Aspect: biological process
Evidence codes: IEA electronic annotation

Any process that results in a change in state or activity of a cell or an organism (in terms of movement, secretion, enzyme production, gene expression, etc.) as a result of a nitric oxide stimulus.

Genes annotated directly: involved in, IEA (4):
EGLN1, SCN11A, CCL19, FBN1

Identifier: GO:0071731
Parent terms: is a response to nitrogen compound; is a response to oxygen-containing compound
